GO term: mitochondrial large ribosomal subunit assembly
Species: Drosophila melanogaster
Database: Gene Ontology annotations
Description: The aggregation, arrangement and bonding together of a set of components to form a mitochondrial large ribosomal subunit.
Identifier: GO:1902775
Synonyms: mitochondrial large ribosomal subunit formation
Parent terms: is a ribosomal large subunit assembly; part of mitochondrial ribosome assembly
Aspect: biological process
Evidence codes: IBA biological aspect of ancestor; IMP mutant phenotype; ISS sequence or structural similarity

Genes annotated directly (6):
- CG17141 (uncharacterized protein): involved in, ISS; IBA
- CG9166 (uncharacterized protein): involved in, ISS; IBA
- Dbp21E2 (DEAD box protein 21E2): involved in, ISS; IBA
- Mrm2 (Mitochondrial rRNA methyltransferase 2): involved in, IMP PMID:35177605
- mTerf3 (mitochondrial transcription termination factor 3): involved in, IMP PMID:23300484
- Nsun2 (NOP2-Sun domain family, member 2): involved in, IBA

Genes annotated directly: involved in, ISS (9):
CG10628 CG13390 CG14100 CG15390 CG3862 CG5116 l(2)10685 mEFTu1 ND-ACP
